# PMC2603135__F6

Organism: Homo sapiens
Source: Harmonizome dataset PFOCR Pathway Figure Associations 2024
Set type: pathway
Association: protein-pathway associations extracted from figures in published literature
Measurement: association by literature curation

Integrated Bioinformatics for Radiation-Induced Pathway Analysis from Proteomics and Microarray Data (Pathway Figure Optical Character Recognition, )

Genes (15):
ATM, BAD, BLM, BRCA1, FANCD2, HDAC1, MCM2, MDM2, MSH2, PCNA, RAD1, RPA2, RRM1, RRM2, TINF2

Study: PMC2603135
Link: https://pfocr.wikipathways.org/figures/PMC2603135__F6.html
